Relations of Homo sapiens TTC39B in curated interaction databases, through Pathway Commons

TTC39B interacts with CCR1 (BioGRID) [PMID 33961781]; CRYAA (BioGRID) [PMID 24453475]; CTBP2 (BioGRID) [PMID 30585266]; DDX39A (BioGRID) [PMID 32393512]; FDXR (IntAct/BioGRID) [PMID 26186194, 28514442, 33961781]; FZR1 (BioGRID) [PMID 33306668]; GOT1 (BioGRID) [PMID 33961781]; HSPD1 (IntAct/BioGRID) [PMID 26186194, 28514442, 33961781]; MCM2 (BioGRID) [PMID 25963833]; MEOX2 (IntAct/BioGRID) [PMID 25416956]; MTIF2 (BioGRID) [PMID 26186194]; PREPL (BioGRID) [PMID 26186194]; PRKN (BioGRID) [PMID 35256949]; STX17 (BioGRID) [PMID 33961781]; VAPB (IntAct/BioGRID) [PMID 26186194, 28514442, 32296183, 33961781].